# pre-mRNA 3'-splice site binding

Organism: Candida parapsilosis CDC317
Source: Gene Ontology annotations
Aspect: molecular function
Evidence codes: IEA electronic annotation

Binding to a pre-mRNA 3' splice site sequence.

Genes annotated directly (1):
- SLU7 (mRNA splicing protein): enables, IEA

Identifier: GO:0030628
Synonyms: pre-mRNA 3' splice site binding
Parent terms: is a pre-mRNA binding
